Organism: Homo sapiens
Source: Enrichr library Rummagene signatures
Set type: gene sets mined from supplementary tables of open-access papers
Resource: https://rummagene.com/

Labelled down (212):
PTGR1, MEIS2, RBM47, CCDC9B, USP32, HGSNAT, RBMS2, GNE, PSG1, TRIM38, CD59, FNIP2, PLLP, LPGAT1, CEACAM1, ENPP4, SBSPON, KRT7, SMIM14, ADGRG6, ITFG1, MLPH, AKR1C4, ECH1, USP6,
CEACAM6, PARP9, TRERF1, EMP1, SGMS1, HFE, BCL2L13, TMEM87B, SPINT1, ABR, PDE9A, BCL10, IL13RA1, DUSP3, RNF19A, RAB3B, DUSP5, TPM1, GALNT7, SQOR, SLAIN2, CDK19, AHNAK, SVIL, CDKN2B,
ABCC3, KHNYN, MACROH2A1, KRT15, SLC35D2, SPTBN1, LDLR, LEPROT, PLEC, SH3KBP1, YWHAZ, SBF1, S100A10, CAPN2, LRP10, STYK1, OSTM1, TBC1D9, KRT80, GSN, TFAP2C, CLIC5, ID1, OTUD1, PSG3,
TPM4, SLC16A5, SNRK, ITPRIPL2, MUC13, ARF6, CEACAM7, GBP3, IQGAP2, TCF7L2, TMEM92, TAX1BP3, ZNF148, PLCE1, AP1S2, AFAP1, CFLAR, DMXL2, KLHDC2, KLF4, STAM2, CD9, SPATS2L, SCNN1A, CTNND1,
CHD9, ARHGAP29, THBS1, RDX, GBP2, SLC44A1, IFIT3, PWWP2A, ZYG11B, CYSRT1, LRRC75A, CAPN8, TINAGL1, IRF1, ALDH3A2, GPRC5A, TRAPPC6B, TAPBPL, B3GNT3, MICAL2, THSD4, NCEH1, GBP1, NTN4, PSG6,
ATP7A, PSG7, TOB1, HSPA1A, LMO7, S100A6, NT5E, NAT2, DHRS3, TAB3, YIPF5, FZD5, RBPMS, NACC2, PLD1, KIAA1671, SMPD1, PSG4, GULP1, TSPAN1, ENSA, LPP, SDC4, NDEL1, AKR1C2,
AKR1C3, FNDC3B, PSD3, SAT1, DAAM1, NAT1, OSBPL1A, MBNL1, POLD4, ASPH, WDR20, ZNF846, AKR1C1, ITGB6, ITGA3, ARMC8, KIAA0232, PSG9, FHL2, UBE2H, LYST, EHD1, RAP2B, SPRY2, DENND1B,
TFF2, APOL6, TXNRD1, ELF3, TJP2, EFNB2, B4GALT1, NEDD9, KRAS, AHNAK2, MARCKS, MALL, ITM2C, MGLL, NET1, CDKN2A, PSG8, RUFY2, TNS3, TIMP4, RAB2A, BAD, MEGF9, SLC41A2, BST2,
TDRD7, ARHGAP42, CAMK2D, MYOF, LAMTOR3, PRR15, IFI35, CEACAM5, TMEM139, NIBAN2, KLHDC7A, CXXC5

Set: PMC4388387-pone.0122333.s005.xlsx-178 WTG down-Herbst Et Al 2014
Study: PMC4388387
